Set: TCF7
Organism: Homo sapiens
Source: Harmonizome dataset ChEA Transcription Factor Targets
Set type: transcription factor
Association: target gene-transcription factor associations from low-throughput or high-throughput transcription factor functional studies
Measurement: association by data aggregation
transcription factor 7 (T-cell specific, HMG-box). The protein encoded by this gene is a transcriptional activator that plays an important role in lymphocyte differentiation. This gene is expressed predominantly in T-cells. The encoded protein can bind an enhancer element and activate the CD3E gene, and it also may repress the CTNNB1 and TCF7L2 genes through a feedback mechanism. Several transcript variants encoding different isoforms have been found for this gene. [provided by RefSeq, Oct 2011] (NCBI Entrez Gene Database, 6932)
Link: http://www.ncbi.nlm.nih.gov/gene/6932

Genes (1468):
ZNF839 INSM2 PLEKHO1 TMEM167B NEURL1 ZW10 P4HTM CCDC57 RARA RAP1GAP2 PPA2 DRC9 PIGT GPS1 GGT7 LDB1 CARD9 ACY1 CELF4 SMU1 AHDC1 ZBTB16 PKD2L2 DDHD1 MYL6B
MDN1 COG7 KREMEN1 YIF1A CLASRP SPNS2 MMD RPL35 ATP9B PKN3 TNFRSF19 DCTD MICALL1 NLE1 TAF1C SLA2 DDX23 AARSD1 MGME1 MIR760 CABYR BAG3 ARHGEF28 SLC22A23 IQGAP2
SAP30BP LATS2 HPS4 TTC28 CMIP MSH4 NAA16 RGL1 GCNT2 SLC34A3 BLK RFNG AGAP1 RNF7 LDLRAD3 BMI1 LDLRAD4 HEMK1 SLC39A14 GNAZ ARID3A CAPN1 PATZ1 MIR27B EGFL7
DNAJC11 ABCA7 STN1 NFATC2 PHC3 PGK1 SPATA20 SOCS7 PCNX2 BAZ1A THSD7B ART3 DOK4 TONSL TMEM176B BFSP2 MAN2A2 SNX4 DDIT4 TMEM163 MIR599 DAPK2 MCM3AP XKR7 FGD3
ARPC3 ALG3 CISD3 EPG5 SHC3 NXNL2 VHL DDI2 GALR3 TRNP1 CENPT EXTL3 RPL31 B4GALT2 C19orf67 TRPV2 COMMD7 ZBTB39 MTFR2 PPM1G KIF21B THOC2 SMAD7 APOBEC2 LEF1
SMYD4 HES6 CACNG4 POLR2L RENBP SEMA6A BRSK2 LRFN1 SPHK2 PIGC RPP25L MYADM TMEM184A PRPSAP1 SH2B2 CLIP2 STOML2 ADGRG1 PIDD1 MIR718 ACOXL AP5B1 STON2 SGTB PSMD2
PIM2 UMPS SDC3 PHLPP1 DYNLT2B ALOX5 SH2D3C MARK4 UTP23 SYTL1 SNORD68 H4C3 SDC1 TMEM151A FRMD8 NFIX PLOD1 KHNYN NT5C2 RABGGTA AAR2 TSPAN2 TSHZ1 ITPKC SGSH
DIS3L2 H2BC9 HGFAC TSPAN15 ZNF710 SEMA3G IDNK PIK3R6 HRH2 MYCN FLT3 CACNB3 SH3TC2 RHBDF2 DCUN1D2 MAP6 GTF2IRD2 CLPB MAPKBP1 SNX31 PDCD1 BANP SLC17A7 TLE3 CEP290
TESC PRRC2B VWA8 LRRC25 HVCN1 CDX1 PDE2A POLR2F TMEM256 CCND1 FOXRED1 CRCP MC5R CUX1 SCPEP1 PARP9 CEBPE NLRX1 ATP5F1D SMG9 LYRM9 MFSD8 BEND3 IFT54 MMP24
PTH1R NET1 GPR179 SSR2 GABBR2 DOCK6 ANTXR1 PDSS2 WDFY4 HELZ LGALS8 UST MYOM3 CNIH2 TSPAN9 USP7 SIRAL1 MRGPRE SLC11A2 APRT CD5 STX11 MST1R USP6NL C1orf198
SAR1B CACNA1C ZNF609 GPAT2 KIAA1549 BAIAP2L1 DCAF15 UBE2L3 SLC25A42 ITPRIPL2 GTPBP1 TSLIG3B CRYL1 CCDC14 TMEM50A ARSB CBLN3 NLGN2 FILIP1L ARID3B CSNK1G2 SUMO2 RASAL1 SNRPA1 PLEKHG3
RERE IRGQ ERG MYO1C MAPK11 MEF2B NSMCE1 CSGALNACT2 SLC39A11 CCIN FBXO46 IMMP2L PNRC2 PRR12 YBX3 SF3A3 TEP1 REXO1 SYP FAM187B CCDC92 LHX3 MYH7B NACC2 TICAM2
MAP4K5 SLC35D2 STAMBP GNA15 TSEN15 PEX6 SART1 DNAJC16 TNFAIP3 SCNN1B HOXD12 PTPN21 METTL27 ALPL TAS1R2 DDRGK1 HSDL1 TRIO CKLF ST3GAL4 NRIP3 SRC MRPL48 NFIC CYRIB
GTF2H3 ANKRD27 DNAAF5 U2AF2 RFX4 MEX3D PLEC ABCA3 BCAR1 HMCES KCNK9 NTNG2 IL6R CHMP1B SSBP4 MAD1L1 ACOT7 ZYG11B CTDSP1 PRTG LMNB2 SLC29A4 LARS2 EIF4ENIF1 UNC93B1
CYP26B1 TMSB4X SNX5 MRPL15 RAB25 RNASEH1 PARVG UBC SMPD5 OPALIN BCOR LRMDA H2AC20 ELL DUSP7 SULT2B1 M1AP TTBK1 PKIG RUNX3 HES1 AMPD2 MAN1C1 CD247 SCN1B
KLHL8 ARHGAP22 IL1RAPL1 EFCC1 ENTREP3 LRCH1 ARRDC5 ACTL10 PDPK1 SASH1 CCND2 MLLT6 PREX1 TACO1 SLC16A14 NACAD PPP2R5C KLC2 DIP2A RPL38 MARS2 GYS2 STK16 CAPN5 DBP
BICD2 METRNL PLA2G5 NPHP1 KIF5A TTC7A NEMP1 RCSD1 NIPAL2 ROR2 H2AC8 SEC24C DEPDC5 NOL12 THAP3 HNRNPL SLC8B1 ANKRD35 MROH2A NRF1 NUCB1 COMMD9 RPL17 ZCCHC24 PDXP
TNS1 SKIC8 KCNN3 TMC6 ZNF580 ANKH SERINC5 HEXB SYK ATOH8 PTCH1 SLC35B3 CPNE2 RP1 NEO1 UFD1 WNT5B PARP3 PDLIM7 CIMIP2B DEDD2 CNIH3 GLIPR2 RTN4R PTK2B
BPNT1 TAF13 RRP12 TRIM62 CARMIL1 SDCCAG8 DTX2 GNB1L GORASP1 MIR23B PFN3 RBPMS CARD19 BMP8A GNB2 PABPC4 MANF AOX1 HYAL3 ERI3 MIR150 NFKBIL1 GNA12 HRC WNK2
UTRN CHST12 PCYOX1L HS1BP3 PHF21B UGGT1 SELENON ADAMTS17 GPAT4 CORO6 PPM1J GADD45B MYBPC3 SACK1E SCAMP5 LIMK2 TRAPPC9 FLOT1 DCAF4 SLC25A35 SPAG1 RBPMS2 ALDH4A1 MFSD12 BRI3
LTBP3 DMAP1 HLCS DQX1 PHC2 SF1 PCGF2 NRROS PURG SMUG1 ISLR2 TCF7 CCDC85B ITPR2 ENTHD1 COL13A1 IMPDH1 ANO8 INPP4A PODXL2 TOMM34 ZNF608 MAP3K6 NAB2 DISC1
LAMC1 RHCG MAST2 UIMC1 PLCH2 UBXN11 DNAJB5 ZDHHC8 RUFY4 FOXH1 ARHGAP40 PEX14 MIR24-1 ABHD6 STK4 MRPL42 ATP8B2 SEMA7A BAZ2B ANKRD61 SAMHD1 CELSR1 CADM4 HUWE1 RNF182
MED28 NCOA2 PIM1 NPAS4 ARHGAP26 EHD2 C1orf21 SLC11A1 RUNX2 GPR20 GARNL3 UBE2G2 TRMT44 KCNJ6 RPUSD4 DTNB EPOR ARHGAP39 PFDN5 CSRP1 CHD5 FCHSD1 CARD11 SNRNP27 SPEG
ARAP1 SBNO2 MAPT UNC5A ZBTB10 SOHLH2 ADAMTSL5 SLC25A45 KLHDC1 SPIRE2 MGAT1 SMTN LEMD2 NOSIP ASPNAT TTC36 ZNF524 H3C7 RPRD1B HM13 B3GNT7 GCK CCDC9 LPIN1 TRPM2
TUBB2A ITGA9 RFX7 RASGRP2 FURIN SLC43A3 PITPNC1 BORCS7 RAB3IL1 BCAN SLC25A13 FAM149B1 RAB4B GRHL3 TAS1R1 ENO1 BIN3 ZKSCAN5 GMPR CCDC142 TNXB DIO1 AGO2 GPSM2 GLIS2
DCAKD QSER1 TMEM176A ERRFI1 ARL8A MEF2A LUZP1 SNORD88C TSPOAP1 TMEM40 CSNK2A2 MORN1 POLR3H AMIGO1 CDKAL1 DTX1 DYNC2LI1 GRIA2 LIN7B ARHGEF11 NOP53 CLDND2 ARMC9 CD82 ADAMTS2
LYZL4 LRRC59 SNORD104 OTULIN PDE4D TNRC18 INTS14 MRPL37 HIVEP2 ADIPOR2 VPS13B LIF ATP13A2 SNORA52 GATA2 SLC49A4 XKR8 ASPSCR1 TXNRD2 SLC45A4 ASCC2 CTTNBP2 ACOT11 PKD1L2 HES3
TMPRSS6 LIPC FMNL2 CCDC40 CSF2RB ANKRD53 NDUFS6 DGKG CELF5 MYL11 GPC5 CBARP GYPC SNORD15A C22orf23 DAPP1 BEND4 GRIN1 UNC13D MTCL2 PCGF5 NUDT17 DOP1B TRPC7 GPATCH3
LGTN FCHO1 USP30 MADD ELOA CCDC12 ZNF76 SP2 CTTN RABL6 TOP1 USP48 ETV5 ARHGAP45 RNPEP MACROD1 RPS3 SLC7A8 IL17D YPEL3 EMID1 SPR TNFSF12-TNFSF13 ZER1 TMEM253
ZNF664 MSH3 PILRB TSGA13 SNORA61 FGF19 RGS12 PHF21A HIP1 INPP5D JARID2 LGR6 DDA1 HMGA2 RAP1GDS1 OSBPL1A HYLS1 DAPK3 CUBN SLC41A3 SMARCA4 BCL11B ACHE SNX30 POP1
GSTM2 KATNIP FIS1 DNM1 PRKRIP1 IRAK2 SEC22B SRPRA MUC5B EGLN3 SYNGR1 KLF16 GLDN SNX29 RNF26 LAMB2 CD276 FTL SLC1A7 PEPD TYW1 COQ2 EIF3L RAPGEF3 INF2
EIF2B1 DORIP1 LSM10 NECTIN2 ZNRF3 LHFPL4 PLEKHG2 HGSNAT RPL35A SLC2A6 ZBTB7B ADAMTS4 JDP2 RCC1L KBTBD7 VANGL1 PPP1R16A CAMK2G PEBP4 LRRC47 TMEM151B MDC1 SART3 FBXW2 GCAT
PRKAG1 YBEY RUNX1 ATP11A TANGO6 CYP2W1 SMN1 GBF1 GSTP1 TOP3B IRF2BP1 PTP4A3 CBX6 SERGEF BTBD2 INO80B H2AC7 ADAP1 EFNA2 RNF185 HPCA ZSCAN21 SUGP1 NFATC1 GNA11
AKT2 MDGA1 KMT5B APOA1 RAMP1 CHMP2A APOE HOPX SNAPIN SEC22A NCS1 TMEM95 ATP6V0C RBM10 GLRX2 NIBAN2 PARVB TET3 PLPP3 SPTBN4 OSBPL5 CTSB FLNB KDM2B PSTPIP2
ATPAF1 SIPA1 SCN8A GFY RNASEK B4GALNT1 DUSP28 TNFSF12 RAD51B IFT88 FARS2 ARFGEF2 PLXNC1 ALKBH3 S1PR4 NFKBIZ TRPC2 NPEPPS C3orf18 SHISA5 CHRDL2 NUP42 MMP28 TNK2 SNRNP70
RET FBXO10 PRRT2 CTNNB1 RNF114 GZMM SULF2 UNC45B COG8 NOL3 THRA GGA1 CAMTA1 ETV3 GTF3C5 BRI3BP NINJ1 PDGFB GRAMD4 ARF1 LITAF UNC13A GCNT4 TRIP4 PLXND1
DRG2 CMTR1 NAV2 AARS2 FNDC7 GNG12 INA IMPDH2 OIT3 GNAL RFT1 PFKP TRMT1 AGTPBP1 RNF43 MGAT4A LMNA MRPS24 DCUN1D4 SLC22A15 FANCC TIRAP C19orf25 MRPL36 VGF
PRDM11 STIM1 MAVS ZDHHC18 ABCD4 SH3GLB2 YPEL1 ARPC5L TP53RK SPI1 SEC22C NENF FBXW8 SACK1H COPS7B UBAC1 MED12L PCNX3 NFIB SPC25 TXNRD1 MED6 SH3BP5 SLC2A4 LHPP
SNORD99 ANKRD44 GLS2 LYRM2 NUP214 ECM1 PSMB3 DUSP29 STRN4 HPCAL1 ARL4D MACROH2A1 PLCG2 NFRKB E2F6 GEM GEMIN7 JADE1 CCDC150 MRPS31 OAF FBXO21 LSM14B ZSWIM1 ARHGAP19
HHAT MRPL21 MRPL22 PRKAG2 RALGDS USF1 RSPH14 GK5 ZNF827 SLC23A2 CYBA UVRAG OAZ1 LAMC3 SPTLC1 SBNO1 ANGEL1 MITF ZNF276 PITRM1 ZMIZ1 WDR55 DENND2D XRRA1 RAB4A
TBC1D9B ZKSCAN8 MCM2 XPO5 NFKB1 GTPBP3 PCYT2 CMSS1 INTS1 LRRK1 DMWD H4C4 PICK1 TMEM44 MIR875 AGTRAP NDUFA11 CMTM7 TMBIM1 PRMT2IP CEP192 SLC6A6 PLEKHO2 TMC1 MYH9
PLBD2 COIL VAMP1 QRICH1 DHX32 HOXA7 PPP2R5B POLR3B FBLN5 MAP7 RRP9 PTK2 TEX10 RNF220 GRIFIN EIF5B ABCA4 ACACB HSPA12B SUN2 NPTXR RPL13 ITPK1 SOX13 TAB1
GRAP2 SLC2A8 CORO1A COPS6 ROPN1 AZIN2 VAV3 BAD SIK3 QTMAN PACC1 PITX3 IGF2BP3 CSK UBALD1 HDAC10 CXXC5 ZNF236 KIF22 BCAT2 TAPBP NOTCH2 RUFY1 TTLL1 TNFAIP8
TNS3 TK2 DCST1 SZRD1 CCNC PPM1D MDM4 PLCL1 NOS3 PRKCQ CARMIL3 VKORC1L1 SEMA4D FGF3 IQCE PRRT3 PARP10 KCNN4 IER3 POLL GP5 ZNF280B CBX7 FBXL18 JAG2
NOS1AP ZDHHC7 ZHX2 TTC17 DOK2 AKAP9 ZNF777 STAG1 MOS COL26A1 AFF3 TMED9 RUVBL1 CDC42BPA EDARADD ZMYM5 PTPRS PTH2 ATXN1 KCNT1 CELF1 FAHD2A SMAD5 PADI4 ANKFN1
CAPN2 ZFPM1 PTMS DNMT3A MMP14 XKR6 ARPC1A EIF3H EPS15L1 AQP6 CPEB3 NDUFB11 DENND6B CACNG8 STAB1 TBC1D16 CACNA2D2 HRH3 MAP3K19 TAF1B UBR1 ZFYVE21 NKIRAS2 PPP2R2C H4C2
MYBPC2 C14orf93 MTMR1 ADCY1 ADSS1 FERMT3 PSTPIP1 VGLL4 TMEM131L KCNQ1 ADGRG5 OPRM1 FLRT2 RAPGEF1 NFE2 C18orf32 NUP50 VRK2 CENPI SIL1 SVBP BBX CLDN14 TIAM1 BBS9
PDE7A TAS1R3 PEDS1 PIGK PVR TNKS MALAT1 GNAI2 ECE2 MFGE8 MICALL2 FBXW4 GAS2L2 CRACR2A ORAI2 AKAP8L ZC3H7B CSDE1 MAGOH AFAP1L1 MAGI1 RBBP5 EFNA4 LHFPL5 ST6GALNAC3
SNORD55 VPS37D SAMD7 ANGPTL8 MIR1199 H4C12 RCC2 GRM4 ETHE1 KISS1R CBLC RFLNB SRA1 MAP4K2 PFDN2 PDZD2 WDR18 RPL18 EIF3G WRN MRTFB TNNI1 PTPRE F12 PLSCR3
TJP2 NXN TBCE RCAN3 COL23A1 COLQ TMEM270 ATP6V1G1 TBX6 TUT7 TXNIP NR1H3 ANP32A PACS2 GMDS SPSB1 TSPAN5 PNKD MGRN1 CBFA2T2 NUDC WNT9A TMBIM4 COXFA4L2 ASNSD1
OSBPL10 R3HDM4 RBM28 GTF2IRD1 TTLL4 PRSS16 FBXO31 HIC1 RPA1 TP53I11 TIFA MICU2 ISCU GLB1L ADAR TM6SF2 MAPKAPK2 DYM GALNT2 ADGRD1 CD34 DNAAF1 TMEM184B INPP5A H3C4
BPI ELF4 WDR48 FNDC11 GRK6 RMI2 FANCE SCRT1 SHC1 RNF121 DPCD ATG7 HSD17B12 GNG7 TUBB GTF3C3 PTDSS2 ZKSCAN1 JUND PDE5A MED18 RHBDL3 HMG20A DNAJC7 LAT2
NOL10 CAMK1D KCNS2 ADCY2 IL21R FAM169A CRISPLD2 RTRAF RNU11 PTGR3 CDCA5 LDLRAP1 STK38L COMMD3 CRYGN NIBAN1 ZNF496 TMEM216 XRCC3 WNT6 ZNF687 RPLP2 CDC16 ELOVL5 KCTD15
DUS1L PYCR3 VANGL2 SIRT7 FUT7 GRIP2 POMP ZNF704 LAMTOR5 MRPS21 SNRPC NCF1 PMEPA1 ENHO AMPD1 TRIM8 SEMA3B LIPE SMAP2 OGDHL GFOD1 BICDL1 CHD2 CIRBP GNAS
RUSC1 ITM2C AP2A1 TSPAN4 WDR6 H2AC15 HS6ST1 TRPM1 AOPEP HOXD3 BAHCC1 RAD54B ITSN1 KCNMA1 ECT2L NRIP1 MCOLN1 KLHL7 ARID1A TLE5 CHD7 CAMK2A CDH17 ITPA AP3D1
CASZ1 SV2C SLC7A11 GALR1 WDR7 COX19 FOXC1 RAB11FIP4 CDC45 STAT1 TXNDC9 LRRC8B CDC42EP4 EIF2AK1 RSPH3 ZC3H7A MXD3 TRAF3 KDM5B RASSF1 ZBTB32 PRR5 LIMD2 VPS45 PLEKHA5
AAK1 CCRL2 CLEC4G ASPG CSTB IL16 MIEN1 FHAD1 EVI5L LIMK1 TMEM63A TMEM123 VEGFB PGAM1 GIT1 VPS9D1 RCBTB1 FANK1 BEGAIN ABCA2 ZNF593 SNHG12 NECAB3 PSD4 ZFPL1
DHRS13 CLCC1 COA8 HDAC7 RPS19BP1 CFDP1 PKP2 SMAD3 SPIDR RXRA BRAT1 DOK3 MRPL33 BCL3 SRRM4 MIMS2 LLGL1 FIZ1 CHLSN ATN1 VMAC KLF1 DOHH ID1 HOGA1
ZNF266 SLC35E4 TBC1D8 METAP2 ADAM15 NHERF4 MAFF NCLN EPHB2 POR ZFTRAF1 GUF1 KCTD17 SRCIN1 SNAI1 ETNK2 PURA DBNDD1
